Cell type: Stem cell, Lung, Lung Adenocarcinoma
Species: Mus musculus
Database: CellMarker 2.0
Cell Ontology: CL:0000034
Papers: Organoids Model Transcriptional Hallmarks of Oncogenic KRAS Activation in Lung Epithelial Progenitor Cells. Cell stem cell 2020 (PMID 32891189)
Tissue: Lung
Condition: Lung Adenocarcinoma

Marker genes (1):
- Ly6a (lymphocyte antigen 6 family member A): experiment (PMID 32891189)
